Negative regulation of NOTCH4 signaling
Rattus norvegicus, Reactome, Enrichment Map gene sets

Identifier: 10187017
Note: members projected from human orthologs

Genes (2):
- Akt1 (AKT serine/threonine kinase 1)
- Notch4 (notch receptor 4)
